Human adenovirus 21 DNA-binding protein (gene: E2A)
Homo sapiens, Enrichr library Virus-Host PPI P-HIPSTer 2020

Set type: human proteins that interact, or are predicted to interact, with a virus or viral protein
Resource: http://phipster.org/

Genes (28):
GRB2, UBC, YWHAE, SFN, STAT1, ABL1, YWHAB, YWHAG, YWHAZ, ESR1, CHERP, NPM1, H2BC21, CTNNB1, APP, CDK2, YWHAH, TCERG1, UBD, FN1, YWHAQ, PSMD1, EP300, H4C1, ATM,
GSK3B, PRPF40A, EZR
